Organism: Homo sapiens
Source: Harmonizome dataset HPO Gene-Disease Associations
Set type: phenotype
Association: gene-phenotype associations by mapping disease genes to disease phenotypes
Measurement: association by data aggregation

Genes (27):
ALX3, KIF11, FLNB, PRKAR1A, CASK, NRAS, PIGV, AGL, PGAP3, RARB, PORCN, PIGO, LRP2, KPTN, RNF135, ADAMTS18, TFAP2B, PTPRF, KDM6A, TFAP2A, DOCK7, ZSWIM6, IDUA, RAB3GAP2, HDAC4,
BCOR, HDAC8

Gene list: broad nasal tip
Increase in width of the nasal tip. (Human Phenotype Ontology, HP_0000455)
Link: http://compbio.charite.de/hpoweb/showterm?id=HP:0000455
